Organism: Danio rerio
Source: ZFIN single-gene phenotypes, by affected structure or process
Aspect: zebrafish anatomy

Genes whose perturbation gives this phenotype (3):
- tmc2b (transmembrane channel-like 2b): (detection of mechanical stimulus involved in sensory perception of sound decreased occurrence) tmc2b<cwr8/cwr8> ZDB-PUB-171223-3
- eya1 (EYA transcriptional coactivator and phosphatase 1): (absent) eya1<tp85b/tp85b> ZDB-PUB-041202-4; (absent) eya1<tc257e/tc257e> ZDB-PUB-041202-4; (absent) eya1<tm90b/tm90b> ZDB-PUB-041202-4
- edn1 (endothelin 1): (mislocalised dorsally) WT + MO1-edn1 ZDB-PUB-100223-53; (decreased amount) WT + MO1-edn1 ZDB-PUB-030304-18; (absent) WT + MO1-edn1 ZDB-PUB-030304-18

Phenotype: opercular lateral line neuromast
Neuromast that is part of the opercular lateral line. (Also see Anatomical Atlas entry for lateral line by T. Whitfield.)
Identifier: ZFA:0000814
Synonyms: neuromast opercular; neuromasts opercular
Parent terms: is a neuromast; part of opercular lateral line
